Regulator: MAPK8 (mitogen-activated protein kinase 8)
Species: Homo sapiens
Database: RegNetwork

Targets (1):
- CXCL8 (C-X-C motif chemokine ligand 8)
